abnormal response to novel odor
Mus musculus, Mouse Genome Informatics, Mammalian Phenotype annotations of single-gene genotypes

altered behavioral reaction associated with exposing an animal to a novel odor

Identifier: MP:0003462
Synonyms: abnormal response to novel odour
Parent terms: is a abnormal response to novelty; is a abnormal olfactory behavior
Child terms with annotated genes: abnormal habituation to a novel odor (3)

Genes whose perturbation gives this phenotype (8):
- Atp6v1b1 (ATPase, H+ transporting, lysosomal V1 subunit B1): Atp6v1b1<tm1Choo>/Atp6v1b1<tm1Choo> PMID:23028982
- Celf6 (CUGBP, Elav-like family member 6): Celf6<tm1.2Jdd>/Celf6<tm1.2Jdd> PMID:23407934
- Cntnap2 (contactin associated protein-like 2): Cntnap2<tm2Pele>/Cntnap2<tm2Pele> PMID:26647347
- Drd2 (dopamine receptor D2): Drd2<tm1Low>/Drd2<tm1Low> PMID:16765459
- Gnal (guanine nucleotide binding protein, alpha stimulating, olfactory type): Gnal<tm1Rax>/Gnal<tm1Rax> PMID:9459443
- Scn1a (sodium channel, voltage-gated, type I, alpha): Scn1a<tm1Wac>/Scn1a<+> PMID:22914087
- Slc18a2 (solute carrier family 18 (vesicular monoamine), member 2): Slc18a2<tm2Kmo>/Slc18a2<tm2Kmo> PMID:19553450
- Slc6a3 (solute carrier family 6 (neurotransmitter transporter, dopamine), member 3): Slc6a3<tm1Mca>/Slc6a3<tm1Mca> PMID:16765459

Further genes annotated to more specific terms (2):
Arhgap32, Shank3
